# structural constituent of synapse-associated extracellular matrix

Organism: Rattus norvegicus
Source: Gene Ontology annotations
Aspect: molecular function
Evidence codes: IBA biological aspect of ancestor; ISO sequence orthology

The action of a molecule that contributes to the structural integrity of the extracellular matrix of the perisynaptic space (the extracellular space adjacent to the synapse) and the synaptic cleft.

Genes annotated directly (2):
- Hapln4 (hyaluronan and proteoglycan link protein 4): enables, ISO
- Lamb2 (laminin subunit beta 2): enables, IBA; ISO

Identifier: GO:0150043
Synonyms: extra-synaptic extracellular matrix structural constituent; structural constituent of extra-synaptic extracellular matrix; synapse-associated extracellular matrix structural constituent
Parent terms: is a extracellular matrix structural constituent
